GO term: single thymine insertion binding
Species: Sus scrofa
Database: Gene Ontology annotations
Description: Binding to a double-stranded DNA region containing a single thymine insertion or a deletion that results in an unpaired thymine.
Identifier: GO:0032143
Parent terms: is a single base insertion or deletion binding
Aspect: molecular function
Evidence codes: IEA electronic annotation

Genes annotated directly (2):
- MSH2 (mutS homolog 2): contributes to, IEA
- MSH6 (mutS homolog 6): contributes to, IEA
